Organism: Homo sapiens
Source: MSigDB 2026.2.Hs, GO biological process

Members (66):
ABCA2 ABCA7 ADIPOQ ANKRD13A ANKRD13B ANKRD13D ANXA2 APOC1 APOC2 APOC3 APPL1 ARF6 ATXN2 B2M CAV1 CD300A CD300LF CD47 CSK DLG4 DYSF EPHA3 FCGR2B HMGB1 LGALS3
LILRB1 LRPAP1 LRSAM1 MCTP1 MIR17 MIR181B1 MIR185 MIR199A1 MIR205 MIR27B MTMR2 NECAB2 NEU3 NOC4L NR1H2 NR1H3 PACSIN3 PCSK9 PICALM PIP4P2 PLSCR1 PRKD1 PROM2 PRTN3 RAC1
RACK1 RIN3 RUBCN SCAMP5 SDCBP SH3GL3 SIRPA SNX3 SNX33 STX1B SYT11 TGFB1 TLR2 UBQLN2 UNC119 WDR54

Gene set: GOBP_NEGATIVE_REGULATION_OF_ENDOCYTOSIS
negative regulation of endocytosis
Exact source: GO:0045806
